GO term: hydrolase activity, hydrolyzing O-glycosyl compounds
Species: Candidozyma auris
Database: Gene Ontology annotations
Description: Catalysis of the hydrolysis of any O-glycosyl bond.
Identifier: GO:0004553
Synonyms: O-glucosyl hydrolase activity
Parent terms: is a hydrolase activity, acting on glycosyl bonds
Child terms with annotated genes: beta-fructofuranosidase activity (1); chitinase activity (2); mannosidase activity (6); glucosidase activity (12); trehalase activity (2); beta-glucanase activity (6)
Aspect: molecular function
Evidence codes: IEA electronic annotation

Genes annotated directly: enables, IEA (42):
B9J08_000054 B9J08_001301 B9J08_001418 B9J08_001475 B9J08_001529 B9J08_001665 B9J08_001901 B9J08_001985 B9J08_002183 B9J08_002240 B9J08_002596 B9J08_002670 B9J08_002761 B9J08_002986 B9J08_003799 B9J08_004015 B9J08_004308 B9J08_004410 B9J08_004477 B9J08_004534 CJI97_000060 CJI97_000365 CJI97_001129 CJI97_001186 CJI97_001221
CJI97_001304 CJI97_001599 CJI97_001645 CJI97_001783 CJI97_002170 CJI97_002562 CJI97_002650 CJI97_002723 CJI97_002816 CJI97_003057 CJI97_003326 CJI97_004008 CJI97_004370 CJI97_004473 CJI97_004918 CJI97_004974 XOG1

Further genes annotated to more specific terms (20):
- B9J08_000695
- B9J08_001255
- B9J08_001324
- B9J08_001383
- B9J08_002109
- B9J08_002188
- B9J08_003480
- B9J08_003852
- B9J08_004532
- CJI97_000696
- CJI97_001280
- CJI97_001996
- CJI97_002300
- CJI97_003275
- CJI97_003303
- CJI97_003422
- CJI97_003554
- CJI97_004920
- KRE6
- KRE6b
